hsa-miR-484
Homo sapiens, Harmonizome dataset TargetScan Predicted Conserved microRNA Targets

microRNA 484. microRNAs (miRNAs) are short (20-24 nt) non-coding RNAs that are involved in post-transcriptional regulation of gene expression in multicellular organisms by affecting both the stability and translation of mRNAs. miRNAs are transcribed by RNA polymerase II as part of capped and polyadenylated primary transcripts (pri-miRNAs) that can be either protein-coding or non-coding. The primary transcript is cleaved by the Drosha ribonuclease III enzyme to produce an approximately 70-nt stem-loop precursor miRNA (pre-miRNA), which is further cleaved by the cytoplasmic Dicer ribonuclease to generate the mature miRNA and antisense miRNA star (miRNA*) products. The mature miRNA is incorporated into a RNA-induced silencing complex (RISC), which recognizes target mRNAs through imperfect base pairing with the miRNA and most commonly results in translational inhibition or destabilization of the target mRNA. The RefSeq represents the predicted microRNA stem-loop. [provided by RefSeq, Sep 2009] (NCBI Entrez Gene Database, 619553)

Link: http://www.targetscan.org/cgi-bin/targetscan/vert_70/targetscan.cgi?mirg=hsa-miR-484
Set type: microRNA
Association: target gene-microRNA associations predicted using conserved miRNA seed sequences
Measurement: association by computational motif search

Genes (275):
XPO4 FGF1 PCDH19 S100PBP TWNK UXT PTGER4 MYCBP2 PTGIR MEN1 WASHC4 PIK3CD BTG4 AVL9 HIVEP2 TGFBR3 LYSMD1 ANAPC7 TNFSF9 SLC20A2 STRN KCNJ2 KLHL21 PTPRE ZNF667
ABLIM2 PIKFYVE HLA-DOB HK2 IFNAR1 KIAA1549 FOSL2 SLC6A1 TOPBP1 HTT LTBP2 PRRT2 HSPG2 TRIM71 ACVR1B N4BP2L2 DACH1 HOXA5 SAMD4B MAP2 FXYD7 PI4KB SORBS2 VCP DPYSL2
IL20RB RIMS2 CRTC3 FNDC5 CSRNP2 POLH ZSWIM6 CBLN3 RTN3 TRPS1 CRTC2 RETREG1 DCLK3 MTF2 SNN GTF3C4 YTHDF3 MAGI1 CRTAP RHOBTB1 TMEM121B BCL7B QTMAN NXPH2 MOG
RARG ATP7B LDLRAD3 HNRNPUL2 PEA15 UBN2 EMX1 PRM1 APBA1 TEX261 LCOR MMP14 MAP3K11 ESYT1 SERTAD1 DND1 GIGYF1 TBC1D24 PGBD5 MYO7A PKNOX1 SOX21 ZNF322 EIF4G2 DCBLD2
MED15 RRP12 GRB10 DCP1A UBAP2L TNRC6C LDLR KLF12 TNK2 FCRL5 SGSM2 GLDN TNPO2 TRIOBP CNTN2 B3GALT5 CHST11 FBXO11 KDM7A PTP4A2 GATAD2B MAP4K2 APLN DELE1 FHL1
ESS2 KDM4A MYOZ3 STX5 ADD2 RHOBTB3 CD40 LOC100130705 TEP1 THRA LRTM2 MINK1 SMARCA2 EIF5 LCLAT1 FAM110B ANKRD52 PAFAH1B2 SEC24C CAMKK1 TRAPPC14 MEF2D NR5A1 GPX3 CNNM1
LYPLA2 TCEANC2 ADGRB3 OTUD7B PALM2AKAP2 SNX17 DCHS1 CALU RCSD1 ZNF24 COL11A2 SLC6A4 TBKBP1 LAT LONRF2 SF3A1 SLC11A2 ZFYVE1 RBMS2 GDNF NT5C2 DENND1B FOXO4 TSPOAP1 PRP4K
ABRAXAS2 UBE2R2 USP2 TEX19 SBNO1 NLGN4Y NLGN4X SERINC5 ITGA10 PRTG TMEM260 FANCI PELI3 RAB4B HNRNPC SEMA4G ASIC1 CEP170B RIOX2 DOLPP1 ATP1B2 OLA1 DTX4 MAPKAPK2 TTC9
PALM CES4A GIT1 SPOCK2 CIRBP RAB8B HIC2 ATXN7L3 MATCAP1 PITPNA NSD2 SP6 RNF8 CBARP MDGA2 HIF1AN SCARA3 ZC3H7B CELSR2 AP1G1 KIF21B RPH3A CAPN6 NFE2L1 FOXN3
PCBP2 ATRN MBD2 RNF40 ZER1 ZDHHC3 PHC2 ZSWIM5 RALGPS2 HIPK1 PRR14L ALPK3 OSR1 CTDSP2 SZRD1 SLAIN2 PDAP1 MTF1 GPR173 POU2F1 ASPNAT STXBP5L EDA SYNCRIP PACSIN1
ARHGAP5 PDE7B ZNF592 EDC3 SPRY3 CBL RAP2A GGA2 ARFGEF3 GJC1 GLYR1 PPP1CB PLEKHM3 PLXNA2 SPATS2L TNNI1 JAKMIP3 SHISA6 PRCD TET3 SPIN1 INKA2 CYB561D1 NAV1 IGF2
